Organism: Danio rerio
Source: Gene Ontology annotations
Aspect: molecular function
Evidence codes: IBA biological aspect of ancestor

Genes annotated directly (2):
- steap3 (STEAP family member 3, metalloreductase): enables, IBA
- steap4 (STEAP family member 4): enables, IBA

GO term: cupric reductase (NADH) activity
Catalysis of the reaction: 2 Cu2+ + NADH = 2 Cu+ + H+ + NAD+.
Identifier: GO:0008823
Parent terms: is a oxidoreductase activity, acting on metal ions, NAD or NADP as acceptor
